PMC6547541-13059 2019 1713 MOESM2 ESM.xlsx-PageRank UP-Unnamed 34
Homo sapiens, Enrichr library Rummagene signatures

Study: PMC6547541
Set type: gene sets mined from supplementary tables of open-access papers
Resource: https://rummagene.com/

Labelled up (38):
SSBP3 NGF SNAI2 TCF7 PF4V1 HEY1 NDN NPM1 TRIM6 INS TCF24 SRY PAX6 SRF NR6A1 PSMB5 SLIT3 VGLL3 PRKD1 HSPA5 TCF21 TEAD3 PPP1CA TAF9 PSME1
TSHZ1 TWIST1 TRIP6 RORB TLR4 RFX8 RGMA NR0B1 SERPINE2 RPS6KA5 PF4 TXN PIK3R2
